Organism: Homo sapiens
Source: Enrichr library Virus-Host PPI P-HIPSTer 2020
Set type: human proteins that interact, or are predicted to interact, with a virus or viral protein
Resource: http://phipster.org/

Genes (27):
APP, ARHGEF4, ATM, CD8A, CDK2, CSNK2A1, DUT, EGFR, ELAVL1, ERVK-9, ESR1, FN1, GRB2, GSK3B, HSPA5, KIR3DS1, LILRB2, SRC, STAT1, STAT3, SUMO2, TARS1, TRIB3, TTN, UBC,
UBD, VCAM1

Set: Human adenovirus D8 7.3kDa protein (gene: E4)
